Gene list: PBMC-L2-CD4+ Effector Memory T
Species: Homo sapiens
Database: Enrichr library Azimuth 2023
Set type: marker genes of a cell type
Resource: https://azimuth.hubmapconsortium.org/

Genes (9):
- FYB1 (FYN binding protein 1)
- TRAC (T cell receptor alpha constant)
- CCL5 (C-C motif chemokine ligand 5)
- IL32 (interleukin 32)
- AQP3 (aquaporin 3 (Gill blood group))
- GZMK (granzyme K)
- LTB (lymphotoxin beta)
- KLRB1 (killer cell lectin like receptor B1)
- GZMA (granzyme A)
